TYPHUS
Homo sapiens, DisGeNET, all sources

UMLS: C0041471
Class: Disease or Syndrome

Score below 0.1, mostly text-mined (8):
- CS (citrate synthase)
- HSPD1 (heat shock protein family D (Hsp60) member 1)
- ACTB (actin beta)
- DDT (D-dopachrome tautomerase)
- CXCL1 (C-X-C motif chemokine ligand 1)
- CXCL2 (C-X-C motif chemokine ligand 2)
- P3H3 (prolyl 3-hydroxylase 3)
- TRIT1 (tRNA isopentenyltransferase 1)
